Organism: Homo sapiens
Source: Harmonizome dataset GeneRIF Biological Term Annotations
Set type: biological term
Association: gene-biological term associations from literature-supported statements describing functions of genes
Measurement: association by literature curation

Genes (25):
- ADAM15 (ADAM metallopeptidase domain 15)
- AK6 (adenylate kinase 6)
- AKR1C1 (aldo-keto reductase family 1 member C1)
- CA2 (carbonic anhydrase 2)
- CA5AP1 (carbonic anhydrase 5A pseudogene 1)
- DDB1 (damage specific DNA binding protein 1)
- FCER1A (Fc epsilon receptor Ia)
- GJB2 (gap junction protein beta 2)
- HEBP2 (heme binding protein 2)
- HGF (hepatocyte growth factor)
- IGF1R (insulin like growth factor 1 receptor)
- MAOB (monoamine oxidase B)
- MMP12 (matrix metallopeptidase 12)
- NUDT1 (nudix hydrolase 1)
- OGG1 (8-oxoguanine DNA glycosylase)
- OSTF1 (osteoclast stimulating factor 1)
- PAH (phenylalanine hydroxylase)
- PDE9A (phosphodiesterase 9A)
- PPARG (peroxisome proliferator activated receptor gamma)
- RAB35 (RAB35, member RAS oncogene family)
- RNF2 (ring finger protein 2)
- SALL4 (spalt like transcription factor 4)
- SHH (sonic hedgehog signaling molecule)
- TP53 (tumor protein p53)
- TP53RK (TP53 regulating kinase)

Gene list: ray
